# Delta24-sterol reductase activity

Organism: Mus musculus
Source: Gene Ontology annotations
Aspect: molecular function
Evidence codes: IEA electronic annotation; IMP mutant phenotype; ISO sequence orthology

Catalysis of the reaction: NADP+ + 5-alpha-cholest-7-en-3-beta-ol = NADPH + H+ + 5-alpha-cholesta-7,24-dien-3-beta-ol.

Genes annotated directly (1):
- Dhcr24 (24-dehydrocholesterol reductase): enables, IMP (part of cholesterol biosynthetic process) PMID:34782454; IEA; ISO

Identifier: GO:0050614
Synonyms: D24-sterol reductase activity
Parent terms: is a oxidoreductase activity, acting on the CH-CH group of donors, NAD or NADP as acceptor
